Gene list: Insulin-Like Growth Factor Binding Proteins
Species: Homo sapiens
Database: Enrichr library PhenGenI Association 2021
Set type: genes mapped to variants associated with a trait
Resource: https://www.ncbi.nlm.nih.gov/gap/phegeni

Genes (11):
RNU7-14P, RNA5SP337, MYO10, ZNF217, ANO5, ADSS2, PTMAP8, LOC101927351, TGFBRAP1, ELAVL4, IGSF11
